GO term: fructose 1,6-bisphosphate 1-phosphatase activity
Species: Pseudomonas aeruginosa PAO1
Database: Gene Ontology annotations
Description: Catalysis of the reaction: D-fructose 1,6-bisphosphate + H2O = D-fructose 6-phosphate + phosphate.
Identifier: GO:0042132
Parent terms: is a sugar-phosphatase activity
Aspect: molecular function
Evidence codes: IBA biological aspect of ancestor; IEA electronic annotation

Genes annotated directly (1):
- fbp (fructose-1,6-bisphosphatase): enables, IEA; IBA
